Group B strep disease in newborns
Homo sapiens, Enrichr library Rare Diseases AutoRIF Gene Lists

Set type: genes associated with a disease
Resource: https://amp.pharm.mssm.edu/geneshot/

Genes (56):
- ABO (ABO, alpha 1-3-N-acetylgalactosaminyltransferase and alpha 1-3-galactosyltransferase)
- AFP (alpha fetoprotein)
- AHR (aryl hydrocarbon receptor)
- AIP (AHR interacting HSP90 co-chaperone)
- ANG (angiogenin)
- BAD (BCL2 associated agonist of cell death)
- C3 (complement C3)
- C4B (complement C4B (Chido/Rodgers blood group))
- C4BPA (complement component 4 binding protein alpha)
- C5 (complement C5)
- CALCA (calcitonin related polypeptide alpha)
- CCS (copper chaperone for superoxide dismutase)
- CD14 (CD14 molecule)
- CD4 (CD4 molecule)
- CFB (complement factor B)
- CFP (complement factor properdin)
- CRP (C-reactive protein)
- CXCR2 (C-X-C motif chemokine receptor 2)
- DEFB1 (defensin beta 1)
- DEFB4A (defensin beta 4A)
- EDA (ectodysplasin A)
- EMD (emerin)
- ERAS (ES cell expressed Ras)
- GALE (UDP-galactose-4-epimerase)
- GPI (glucose-6-phosphate isomerase)
- IL18 (interleukin 18)
- IL1RN (interleukin 1 receptor antagonist)
- ITCH (itchy E3 ubiquitin protein ligase)
- KIT (KIT proto-oncogene, receptor tyrosine kinase)
- KY (kyphoscoliosis peptidase)
- LTA (lymphotoxin alpha)
- LYN (LYN proto-oncogene, Src family tyrosine kinase)
- MAL (mal, T cell differentiation protein (MAL blood group))
- MED15 (mediator complex subunit 15)
- MNT (MAX network transcriptional repressor)
- MYD88 (MYD88 innate immune signal transduction adaptor)
- NARS1 (asparaginyl-tRNA synthetase 1)
- NNT (nicotinamide nucleotide transhydrogenase)
- NUCLEOLIN (nucleolin multifunctional protein)
- PDF (peptide deformylase, mitochondrial)
- PGP (phosphoglycolate phosphatase)
- PIP (prolactin induced protein)
- PKD1 (polycystin 1, transient receptor potential channel interacting)
- PLG (plasminogen)
- POLE (DNA polymerase epsilon, catalytic subunit)
- PSD (pleckstrin and Sec7 domain containing)
- SIGLEC9 (sialic acid binding Ig like lectin 9)
- SP4 (Sp4 transcription factor)
- SRL (sarcalumenin)
- SRR (serine racemase)
- STS (steroid sulfatase)
- TANK (TRAF family member associated NFKB activator)
- TG (thyroglobulin)
- TNF (tumor necrosis factor)
- TOP2A (DNA topoisomerase II alpha)
- VIP (vasoactive intestinal peptide)
